CCDC32 (Homo sapiens): relations recorded in curated interaction databases

CCDC32 interacts with AAGAB (IntAct/BioGRID) [PMID 28514442, 33961781]; ANXA2 (BioGRID) [PMID 21963895]; AP2A1 (BioGRID) [PMID 33961781]; AP2A2 (BioGRID) [PMID 33961781]; AP2M1 (BioGRID) [PMID 33961781]; AP2S1 (IntAct/BioGRID) [PMID 28514442, 33961781, 35271311]; BDNF (IntAct) [PMID 32814053]; DUSP3 (BioGRID) [PMID 33961781]; GTPBP3 (IntAct/BioGRID) [PMID 32296183]; HNRNPL (BioGRID) [PMID 28611215]; HSP90AA1 (IntAct) [PMID 32814053]; HSPB1 (IntAct/BioGRID) [PMID 25277244]; NDN (IntAct) [PMID 32529326]; NPC1 (BioGRID) [PMID 33144569]; NUDT9 (BioGRID) [PMID 33961781]; POT1 (IntAct/BioGRID) [PMID 21044950]; PRKAR1B (BioGRID) [PMID 33961781]; RBM42 (BioGRID) [PMID 33961781]; STON2 (BioGRID) [PMID 33961781].